intestine small
Mus musculus, Enrichr library Mouse Gene Atlas

Set type: genes expressed above or below average in a tissue or tissue sample
Resource: http://biogps.org/downloads/

Genes (465):
2010001A14Rik, 2010001K21Rik, 2010003K11Rik, 2010106E10Rik, 2200002D01Rik, 2310016G11Rik, 2610528J11Rik, 2900026A02Rik, 4833439F03Rik, 6030460B20Rik, 9030409C19Rik, 9130017K11Rik, 9130221L21Rik, 9330112F22Rik, 9330161A08RIK, AA986860, Abcc10, Abcg5, Abcg8, Abhd11os, Abhd17c, ABP1, Ace2, Ccr10, Acsl5,
Acy1, Ada, Adamdec1, Adck5, Adh6a, Agmo, AI747448, Ak2, Akp3, Aldh16a1, Aldh1b1, Alpi, Amn, Ang4, Anks4b, Anpep, Anxa13, Apoa1, Apoa4, Apol7a, Arg2, Arhgef16, Arpin, Asah2, Asap2,
Aspa, Atp10b, Atp6v0a2, Atp8b1, AU014876, AU040320, AW107722, Axin2, AY761184, B3gnt3, B4galnt2, Bak1, BC046404, Bcl2l15, Bco2, Bend7, Bnip5, Bpnt1, Brpf3, Btnl2, C030013C21Rik, C76555, Calm1, Calml4, Cant1,
Capn1, Casp7, Cblc, Ccdc28a, Ccl20, Ccl25, Ccser1, Cd2ap, Cdc42ep5, Cdh1, Cdh17, Cdhr2, Cdhr5, Cds1, Cdx2, Ceacam18, Ceacam20, Ces2e, Cftr, Cgn, Cgref1, Chmp4c, Chp2, Cib1, Cideb,
Ckmt1, Clca1, CLCA4, Clca4a, Clcn2, Cldn15, Cldn3, Cldn7, Clec2e, Clec2h, Clrn3, Cnnm4, Coro2a, Cracd, Crb3, Crip1, Crybg2, Cryl1, Gip, Ctnnd1, Cyp2j6, Cyp3a13, Cyp4f14, Cyp4f16, D5Ertd579e,
Dab1, Dcbld1, Defa-rs10, Defa-rs2, Defa24, Defa29, Defa4, Degs2, Dgat1, Dhrs11, Dnm2, Dnmbp, Dolpp1, Gpt, Dpep1, Dpp4, Dqx1, Dsc2, Dsg2, Duoxa2, Edn2, Efnb1, Enpep, Epb41l4b, Epcam,
Epha1, Eps8, Eps8l2, Eps8l3, Erbb2, Erbb3, Espn, Esrra, Exoc3l4, Fabp2, Fabp6, Fahd1, Fam234a, Fam3b, Farp2, Fbp2, Fcgbp, Fmo4, Frk, Fzd5, Gale, Galm, Gata5, Gdpd1, Ggt6,
Gipc2, Glod5, Gm10399, Gm1123, Gm11545, Gmds, Gna11, Golt1a, Gpa33, Gpat3, Gpx2, Gsdmd, Gstm3, Guca2b, Gucy2c, Gsr, Gvin5, H2-Q2, H2-T13, Hacl2, Hdhd3, Hectd3, Heph, Hkdc1, Hnf4a,
Hnf4g, Ifi27l2b, Ifit1bl1, Ifit1bl2, Ighm, Igkv6-20, Igkv8-30, Iglv1, Igsf23, Igsf9, Il13ra1, Il17rc, Il22ra1, Inava, Ipmk, Isx, Itln1, Itpk1, Itpkc, Jchain, Kbtbd11, Rbp2, Klc4, Klf5, Kmt5c,
Krt20, Krt8, Krtcap3, Ksr1, Lcor, Lct, Leng9, Lgals2, Lgals4, LOC100502694, Lpcat3, Lpin3, Lsr, Luzp1, Ly6m, Lypd8, Lysmd3, Mall, Maoa, Mapk13, Marveld3, Mcpt1, Mcu, Me2, Mep1b,
Mfsd6l, Mgam, Mgst2, Misp, Mkrn2os, Mlx, Mmp10, Mmp7, Mogat2, Mon1a, Mptx1, Ms4a10, Ms4a18, Mtch2, Mttp, Muc13, Muc17, Mvp, Mxd1, Myh14, Myo15b, Myo1a, Myo1d, Myo5b, Myo6,
Myo7b, Myrfl, Naaladl1, Nadsyn1, Naip1, Naip5, Naprt, Nat8f4, Ncor1, Nectin2, Nherf1, Nipal1, Nkx2-3, Nlrp6, Nlrp9b, Nostrin, Noxo1, Npc1l1, Nr1h4, Nr1i2, Nts, Nuak2, Nudt5, Oat, Ocln,
Ogdh, Olfm4, Osr2, Ovol1, Pcsk5, Pdcd6, Pde9a, Pepd, Pfkfb4, Pgap3, Pheta1, Phgr1, Pigc, Pigr, Pip5k1b, Pklr, Pla2g12b, Pla2g2a, Plac8, Plb1, Plcb3, Pld1, Plekha3, Plekhg6, Plpp2,
Pls1, Plut, Pou2af2, Ppard, Ppp1r14d, Ppp1r16a, Prap1, Prkg2, Prr15, Prr15l, Prss30, Ptdss1, Ptk6, Ptprf, Pycard, Qng1, Rab17, Rbm47, Rdh9, Reg3a, Reg3b, Reg3g, Rfk, Rmdn3, Rnf103,
Rnpep, Rwdd2b, S100a10, Sack1h, Sec24a, Sectm1b, Sema4a, Sema4b, Sema6a, Sgpp2, Shroom3, Slc10a2, Slc13a1, Slc13a2, Slc15a1, Slc18b1, Slc23a4, Gda, Slc26a6, Slc27a4, Slc35a3, Slc35b1, Slc35f2, Slc35g1, Slc37a1,
Slc39a4, Slc43a2, Slc44a4, Slc46a1, Slc51a, Slc51b, Slc52a2, Slc52a3, Slc5a1, Slc5a11, Slc5a4a, Slc5a4b, Slc5a9, Slc60a2-ps1, Slc67a2, Slc6a19, Slc6a20a, Slc6a8, Slc7a15, Slc7a7, Slc7a9, Smad1, Smim22, Smpd3, Soat2,
Xdh, Sowahb, Spink4, Spint1, St14, St3gal4, Stap2, Stard4, Styk1, Sult1b1, Sult2b1, Suox, Tepsin, Tff3, Tfg, Themis3, Tjp3, Tm4sf20, Tm4sf5, Tm6sf2, Tm9sf2, Tmc4, Tmc5, Tmed5, Tmem117,
Tmem150b, Tmem170, Tmem236, Tmem238l, Tmem41a, Tmem45b, Tmem54, Tmem82, Tmigd1, Tmprss15, Tmprss4, Tnfrsf17, Tnrc18, Tradd, Treh, Trim15, Trim31, Trim40, Trpm4, Tspan15, Tspan8, Ttc22, Ugt2b34, Unc5cl, Upp1,
Ush1c, Usp43, Vdr, Vil1, Vip, Vipr1, Vnn1, Vsig10, Xpnpep1, Xpnpep2, Zbtb7b, Zdhhc7, Zdhhc9, Zg16, Zzef1
